# BHLHA15 (basic helix-loop-helix family member a15)

Organism: Homo sapiens
Source: ChEA3 tissue library, hematopoietic
Content: genes co-expressed with the factor in samples of this tissue

Co-expressed genes (300):
ITGB7, AC093063.2, IGLV3-7, UBE2QL1, PCP4, RP11-407A16.1, UGT2B17, IGLC1, TXNDC5, NLRP7, RP4-668E10.2, SCNN1B, IGLV2-14, MAL2, ERN1, IGLV2-11, LHX8, MAGEA1, IGLL5, LEFTY2, CHAC1, JCHAIN, ISCA1P4, RP11-529J17.3, MAGEB18,
OTUD5, CXXC4, WSCD1, RP5-901A4.4, SESN2, RP11-32B5.4, PIM2, ZBTB38, HOXD12, TXNDC11, RP11-757F18.3, THEMIS, QPCT, TRIB3, RP11-21I4.3, PSAT1, HYOU1, OR4C6, FGF21, RP1-151B14.9, UGT2B29P, NFE2L1, GTF2A1, JSRP1, SLC1A5,
CALHM3, SDC1, CD28, RP11-403B2.3, AQP3, LONP1, KIF21B, FEZF1, PKP2, TMUB1, GARS1, GRHL3, LCE1E, SH3GL2, CLPTM1L, RNF187, SLC4A2, TRAM2, ASNS, SH2B2, VOPP1, SEMA4A, RP13-77O11.8, SSX15P, TNFRSF17,
TMEM54, AARS1, SREBF1, PYCR1, SOAT2, LSR, CTC-360G5.8, AMH, UNC93B7, B4GALNT1, SND1, VARS1, ARB2BP, OCSTAMP, INPP4A, CCNO, TMEM255A, TNFRSF13B, SEC61A1, UTS2R, APOBEC3B, ITPKA, ECI1, SOHLH1, LCE1B,
YDJC, BCAN, MAGEA9B, ALDH1L2, PDIA4, CADM1, HNRNPA1P70, OPLAH, GJB2, SLC1A4, COLGALT2, DISP3, DDIT4, HMGA1P1, SLC7A5, IGLJ1, PARM1, UBE2S, HEY2, DNASE2, GRB7, RP11-123J14.4, HAPLN2, POU2AF1, POPDC3,
RP11-805F19.4, TMEM198, SEPTIN5, PKP3, ELOVL4, SLC3A2, TMEM109, CHMP4B, FOXL2, REEP6, KIAA1217, SHMT2, GAGE2E, GPRIN3, HIRA, NUP210, ERICH2, RASA3, NOTUM, BLOC1S5-TXNDC5, GOLGA2P7, PCDH1, GLDC, SLC25A24P2, FBXL7,
CTAG2, ATXN2L, RP11-151M7.1, PYCR2, ITPR3, KIFC1, ARHGEF2, FLNC, CD164L2, IZUMO4, SF3A2, FDXR, LL22NC03-24A12.9, PACSIN1, MAF, SYVN1, KISS1R, SLAMF7, LIME1, GJD3, PRKD3, CBS, NOMO2, SLC25A1, VCX3B,
GANAB, HMGA1, DVL1, TMEM190, GAGE2A, ZNF777, DUSP13B, CELSR2, RRM2, NFKBIL1, DGCR2, GOLGA8S, TOR3A, CDK14, SLC7A1, GGT1, PABPC4, SDF2L1, CSTP1, VDAC2P3, RAC3, SLC39A7, ZNF598, HOXB9, ATF5,
MAGEA2B, ARHGEF25, VCX3A, VN1R76P, ISY1-RAB43, GDF15, GRIN2D, LAMP5, LTBP4, PERP, ASB2, HDGFL1, SLC38A5, ROR2, DEPTOR, SEC11C, MTHFD2, SYNGR3, OXCT2P1, ESRRA, CIMAP1D, KDF1, UBE2M, PDAP1, TMEM129,
KLC2, CYP2F2P, RP11-343C2.11, PSMD3, DYNC2I2, SCYL1, COMTD1, CICP23, RP11-622O11.5, PREB, YKT6, MED15, EEF2, P4HB, SERPINC1, TMEM184B, AP3D1, SSTR3, GBX2, SDF4, PRDM13, LINGO1, CCDC106, PRRC2A, CCR10,
BAG6, CDT1, UNC93B3, RP11-467D10.2, RP11-402P6.12, UAP1, ITM2C, CDC34, RHOXF2, ORMDL3, KCNN3, KLK13, ELK1, DUSP5, ARHGAP39, TAFA5, CDS1, INHBC, PKMYT1, IQSEC2, SCAF1, PRAME, KRT18P34, CPZ, SYNDIG1,
KCNS3, CLPTM1, KCNH2, GRK6, SIX5, SENP3, RPL39P28, RP11-104C4.4, SLC6A9, MYDGF, C8orf48, STK40, ICAM5, TRAF7, BTG4, RALY, NELFB, SARS1, SEL1L, CCR2, B4GALT3, SH3GLB2, IRAK1, CBARP, TMED9
